# r3 part of anteroventral cochlear nucleus

Organism: Mus musculus (genes given as human orthologs)
Source: Harmonizome dataset Allen Brain Atlas Adult Mouse Brain Tissue Gene Expression Profiles
Set type: tissue
Association: gene-tissue associations by differential expression of gene across tissues
Measurement: gene expression by in situ hybridization

High expression (1267):
PTPN6, SPRR3, ACER2, NDUFC2, PYGM, FIGNL1, FOXD4, CDC37, TSSC4, CRYZ, TEDC2, TERB2, ST7, ARHGEF12, CHRNA9, NSUN5, MYH14, CDH3, CDC40, S1PR3, EEF1AKMT2, LPP, C3orf18, KIAA1614, MEX3A,
RHOQ, NRARP, CA7, SVEP1, FMN1, CCDC126, SNX24, MSANTD4, TWIST1, ZNF790, ATP5MG, CKB, UBE2D2, MCRS1, AP5S1, APOM, PITRM1, PTH1R, LSAMP, SEMA7A, ELOVL2, KYNU, COX6A1, TBC1D7, AP5B1,
DHRS3, TLE3, VSX1, ACKR5, ADGRG3, MORC1, GZMA, ALPL, FCER1A, DHPS, CNTN5, DNAJC15, LGALS3, SLC2A10, STYK1, DYNC1I1, RAD23A, ARMH3, C8B, ZDHHC5, MMRN2, INHBB, PGGT1B, OCLN, TERT,
MAFB, DOCK2, OTUD7B, FZD9, SOAT1, OR52J3, ATL3, SEPHS2, ZNF488, DVL3, WDR76, CSRNP1, KRT23, KCNK18, TEK, MRPL13, CENPH, ATP5PD, KLC3, LMAN2, MRS2, EPS15L1, KANSL3, GLB1L2, OTOL1,
HMCES, CYP27A1, OSGIN1, GSX1, RNF207, HSPBAP1, SF3B5, CRYBA2, CYP4F12, CCDC117, ADSS1, WHRN, YAP1, GOSR1, LOC100130301, PAQR4, ZYX, ROPN1L, LPXN, FBXO40, GRK2, CCDC85A, C12orf71, EDAR, OR51S1,
PYCR3, RIMKLA, MTRES1, YIPF6, ZNF267, TRPC5, ACSM2A, PSMD12, ANTXRL, SULT1C2, RENBP, CWC22, STK24, RTL4, NNMT, SLCO4A1, CD28, MTHFD1, NPR3, KCNQ4, NRM, WNT11, EIF2B4, RBMX, PCGF1,
COX4I2, STARD13, TMEM120B, RXFP4, DTX2, PRXL2C, CCDC63, GLDN, UQCR10, PKN2, EBNA1BP2, WDFY1, TSEN54, RPP25L, GNAT3, BIRC5, TXLNA, SCRT1, ARID5A, PIR, STXBP3, PRELID2, LRAT, CNOT1, SERPINF1,
HSD17B12, ESAM, TRIM37, DPPA5, ZFP36L1, PIEZO2, GGH, MREG, MS4A3, MICALL1, P2RY13, MRPL47, CROT, TAF6, STAC2, PTAFR, SLC25A31, RHBDF2, PCNA, SMC1B, NOL10, FH, VWA5B1, LDAF1, HPGD,
CKM, TP53BP2, SYNRG, ETNK2, REC8, PLBD2, CHRAC1, MID1IP1, ATAD3A, ITPK1, POLR1E, MRPL17, ZNF367, GAS6, GRXCR2, CDH17, SPMIP3, LGMN, FBXL9P, WDR86, RIBC2, OR52B4, TMEM186, FGF1, CDO1,
ZNF416, CEP70, CLMP, TDRD9, KDM6A, NGFR, ADRM1, BBOF1, SLC36A3, VSIG10, FAM216B, CFAP298, PRMT3, PPP6R3, TRNP1, COX7A2L, FBXL21P, ADGRF2P, UCHL5, FKBP7, ADGRG4, PDSS1, CYP20A1, RANBP10, SOX6,
EFNB1, MCUR1, LRRC8A, ARL4D, F2, SDR39U1, FBLN7, TSFM, PLA2G6, PPARG, CLDN1, RCN3, DCTD, CISD1, LCORL, PPP1R13B, HES2, GLMP, MFAP4, DHDH, CLEC6A, CXCR5, POLD4, CYSLTR1, FMO4,
TMEM69, EMILIN3, METTL23, GEMIN6, RHOT2, KYAT3, XKR8, POU2F3, P3H2, FBLN5, MAP4K1, ADGRA2, COL9A3, FGD2, CYP2F1, LOC102723545, ATAD2B, ATF6, IL6, C5orf52, GPR108, ASB11, TCIM, POU2F1, LIFR,
AUH, PVALB, AGAP3, LTAP1, CHCT1, TYMP, ELOVL5, RUSC2, NRTN, EPN3, ID1, UNC13D, WDSUB1, PITX3, EOGT, NPHP4, CXCR6, TMEM98, GSX2, EDA2R, SLC35G1, THYN1, SLC26A2, SSC4D, SSTR3,
RBM15B, FAF1, HIC1, PACSIN2, OLIG2, ELF2, DDX60, C1orf115, OR6K2, PUS3, ATP1B2, SSPOP, MUC6, CIMIP5, SHMT1, NFE2, NUDT21, NOL8, TAX1BP3, STON1, RHPN1, CSRNP2, RALGAPA2, RASSF8, SPRYD4,
PSMC1, HP, TLX1, SLC16A9, MTRR, CLDN2, NDP, C12orf42, RPTN, GPR119, C6orf47, FERMT1, SPATC1, IFNE, REX1BD, UQCRHL, MRPL1, RCOR1, DELE1, VWC2, FANCG, ESRP1, DTD2, RGS1, CHST14,
TRPM3, RASGRP4, SLC2A5, ZNF627, ZNF383, TOR3A, SCNN1B, CD226, DENND10, ARHGEF6, NR1D2, CCT7, BNIP1, ANKRD29, YAE1, SAXO2, SLC25A3, TPCN1, PLPPR1, EMX2, RFC2, CFAP57, OR6A2, ZNF804A, SHCBP1L,
PCOLCE, KAT14, ZCCHC8, KCTD8, OTX2, SERPINB9, ZBTB48, DCTPP1, MRPS12, CDR2L, LDHD, ESM1, MRPS24, ACTR6, SLC46A1, TIMD4, HSD17B10, MAP3K14, BZW2, NFYA, PPM1B, PHPT1, TBX20, TMEM108, SIRT3,
PGPEP1, NAF1, ATP5F1A, PHKB, GBP2, CABP2, VPS37B, LOC81691, PLAG1, ADCY8, TFAP2A, GRB14, PXMP2, TRMT5, SOSTDC1, TBX10, NIBAN2, TAS2R46, PICALM, RPS10, EIF2S3, LRRC49, F11R, SPHKAP, WIPF1,
TXNL4A, PNMA3, ETV6, EHD1, KPTN, ATG2A, ADGRG7, ANXA5, PLIN2, KCNE2, BRPF1, CLEC12B, STX18, FADS3, CFAP91, DNAH10, PRICKLE2, IGFBP2, ATP6V0A2, CXorf65, DAZ2, MGAT3, FBXL15, CYP4A22, ATP4A,
CUL5, HOXA9, DNAJC5G, PEX10, PLA2G10, ADGRF3, COTL1, UBE2D1, TAS1R2, NOP53, WLS, KANK2, NAT2, SBSN, MTHFD1L, SLC39A2, C1RL, CUL2, AARS1, FLII, NUDT9, NOTCH2, KCNK13, FADS6, VCAM1,
CSAD, TRAF2, LCP1, TRIM35, MARF1, SLC25A36, ANXA9, POLR3E, CD200R1L, SNX5, ZNF616, ST3GAL3, XCL1, MPC2, SLC12A7, VNN1, GHSR, BACC1, SLC16A4, PIPOX, EDF1, LPAR2, L3MBTL4, ODF2L, TRAF3IP3,
COL8A1, MYH11, MRC2, BOLA3, BHLHA9, ECRG4, GPR150, IL17RD, ING3, TTC39B, UQCR11, CCL20, TNS2, GOLGA1, ADCK2, CNOT9, UNC119B, SUSD6, SF3A1, UBE2T, TMEM154, SCG3, FOXC1, CTR9, KLRB1,
ADARB1, TEX13A, HIGD2A, C1QTNF5, FOXD3, SLC25A20, USH1C, SAA1, FAM174C, PAG1, PPIP5K2, LYRM9, MIP, CBLN4, HOXB9, GPX6, L3HYPDH, DQX1, DHRS1, TCP11L1, SDR9C7, HEMK1, CDC34, MAP1A, ZFP28,
FANK1, EIF2A, SEC13, ESRRB, IGF2BP2, MDGA1, ACOX2, HDLBP, GOLIM4, TP53INP2, PLA2G4D, CCPG1, SSH2, ABHD3, SIRT5, NDUFS1, SUV39H2, TRNAU1AP, EEF2, RHOG, SELENOT, OGDH, MRPS21, EXTL2, TEAD1,
LAPTM4A, SLC6A17, GYPC, SDS, RBM34, AQP5, FAM219B, RINL, TFPI2, ANKIB1, TPT1, PRPF4, BMP6, CCDC171, SMPD1, PTAR1, BAX, ARHGEF19, SNTA1, CD22, BAMBI, MIGA1, ANKRD40, LRRC32, BNC2,
ELK3, NOTCH3, BOP1, SAMD7, SOST, ZFP3, SH2D4B, ANAPC11, BANF2, ENPP2, ETFA, FOLR1, SNX27, ANK1, NIFK, ZNF175, HS3ST1, ACY1, MAD2L2, DIPK1C, DHX29, SNAI1, EFR3B, UFM1, DRC9,
ETV2, MLLT1, ATP5MC3, PGBD1, MICALL2, ACO2, FAM47A, NAALAD2, PCDHGA6, TRPT1, RDH5, TUT7, PTHLH, SELENOO, TCL1A, ALS2CL, SGMS2, ZNF317, MAPKAPK2, VCL, WDR55, MRPS18B, SEC11C, ARTN, SYPL1,
POMC, ADAM21, ST13, CYYR1, ATP5MJ, BFSP2, ACAD10, FOXD1, ZZEF1, SLC15A3, CCDC93, GAB2, ADRB2, MR1, CD300E, GJA5, SGK1, EZR, NAGLU, TAX1BP1, OTOG, ACE, SHROOM4, LPAR4, LAMB3,
R3HCC1L, NEU1, OR51B6, PDRG1, RRH, STX17, ENG, LRRC59, MLST8, GASK1B, TIMM10B, ARHGAP33, CD82, BOC, EPM2A, GAS2L3, RTEL1, CD164, ADA, PFKFB3, RPUSD4, CDC42EP1, ALKBH4, TNFSF12, PBXIP1,
GCKR, FGF5, KRT222, LRRC1, ZNF717, ATP5PB, SYVN1, NDUFS4, TTLL3, MPP7, ACVR1C, WFDC2, BCAM, BTF3L4, NFIC, NCAPH, PSAP, DDAH2, SERF2, ADAMTSL5, FGF2, PIGF, PSAPL1, AADACL4, ARIH2,
PTCD3, STIM1, VWA3A, IQCE, DMRT3, SUCLA2, NEK2, CAB39L, LRRC39, PLA2G7, DTNA, MCEE, RRP36, NTRK1, LRWD1, TMEM50B, DVL1, COPE, SLC22A4, PFKFB2, CCDC92, MIOS, SHPRH, COX4I1, ZNF354C,
TAF4B, MMP21, PLA2G2C, TNMD, TMEM101, APBA1, HOGA1, ACSM4, ME2, MPPED2, CPNE3, PRXL2A, RBP1, COL27A1, SLC29A4, TGFB3, IMPG2, PATZ1, TMEM120A, SNAPC4, PPM1J, ADTRP, TUBE1, MPHOSPH10, CCR5,
CYP3A5, LONP2, S100A8, SLC24A5, ITGB8, INPPL1, NRAS, MEGF6, IFT122, EPX, TEX55, GTF2E2, NOAZFP, SERPINH1, TGFBRAP1, NELFE, SLC25A19, RPS6KA1, SLC5A6, TUBGCP5, MTUS1, ACAD9, NDUFA2, LILRB4, ZXDC,
EHD4, RAP1GAP2, ZCCHC9, STRA6, AOX1, HIGD1B, MZB1, TBXA2R, OOEP, PHLDB1, HPD, NCKAP5, GPCPD1, MYBBP1A, ATP2A3, CASS4, SYN3, UPK1B, NUMA1, RAPGEF5, HAL, C2CD3, CCR6, ARFIP1, ENPEP,
LRRC26, RPL28, FOXI1, DUOXA1, TEKT4, ERBIN, HYAL3, ASPRV1, ARMH4, CDK5RAP2, ITIH2, NABP2, OSER1, ALKBH5, CD74, WDR5, SYCE1, CDCA7, SPP1, BLVRB, PSMA1, AGA, NPFF, MMS19, NEFH,
C2orf42, MYO1C, MRGPRX3, MEF2B, HOXC5, BCAN, ABCA4, GCK, PDGFA, JHY, TJP2, HMGCS2, PALM2AKAP2, C16orf90, UBXN7, KLK7, TMEM232, POMGNT2, TLL1, MANSC4, ITGB4, SULF1, DGKQ, CTNNA1, HOMER3,
GDF7, BCL6, WDR36, GDF9, PDS5B, MELTF, ASB2, MTMR9, COXFA4, INHBC, KDM4C, PIK3C2A, UBL3, PRDX5, F13A1, TMCC3, CD48, TP63, EIF2AK2, SLK, NCOA2, TCN2, LGI2, TRPC4AP, SOS1,
MXRA8, CDH15, ZBTB46, VARS2, MCOLN3, NIBAN1, XRCC6, POLR3C, HEY2, FAM110C, KCNJ10, TRPV4, MAPK1IP1L, IDH3G, UTS2R, PLBD1, IGFBP7, IRX1, EPHX1, FAM78A, BBC3, LRG1, KLHL30, DAD1, ESCO2,
STRC, IQCK, SUOX, BCAT1, RBM38, ALKBH6, PCBD2, NUDT7, ITIH1, P4HA2, USP8, JMJD8, CCDC157, CD6, DSTN, RPAP2, CYP1A2, GTF3C1, DNAJC1, LIM2, WASHC1, SYTL2, KLHDC7A, AP1M1, ASGR1,
PLA2G2F, PAICS, ATP5MC1, NCKAP1L, MRPL12, PNPLA7, C1orf21, GDAP1L1, SCYL3, AXL, RABEP2, ANAPC13, PRKRA, BLNK, COL8A2, TRPC7, TNFRSF17, ZBTB7A, TTC21A, BICC1, C6orf136, PLEK2, TSSK3, CEP57, CHST15,
CNGA2, CCL13, INHBA, TRIM60, DNAH7, FAM90A1, RHOT1, DAAM2, CDKN1A, NDUFA7, HNF1A, GATA4, CEP295NL, TRUB1, FRMPD1, LURAP1, FADS2, LOC152586, ERP27, DDX25, NLE1, TMC8, SLC25A41, OCA2, GNG5,
RARB, MGP, SH3BP2, FZD4, HEXIM1, ACY3, DMAC2, FBRS, SCN4B, ZSWIM1, NT5M, GPRC5C, NFKBIE, GUCA1B, DENND2B, RABAC1, MAPK15, IFT70A, ARMC7, LCOR, BRPF3, RAPGEF3, E2F8, ANKS1A, ATP2C1,
EFCAB9, ABCC1, PDIA4, ARHGAP25, RORC, CLIC5, TSPAN8, RPL18A, XYLB, CACFD1, TXN, ZNF613, CHD7, GIPR, GNA14, SCN10A, IVNS1ABP, SLC45A2, SCYL1, ZDHHC6, SLC45A3, FBXW9, DNAJC19, PLCH1, TIMM50,
GUSB, UBE3D, TMC5, CYP39A1, INPP5J, HOATZ, IFFO1, ICOS, CLDN8, STK17B, MPZL3, TRMT2B, GPR174, TTC24, AP3S2, NCR1, MAN2B2, CHCHD6, C1orf116, MMACHC, CDH26, ASPH, APEX2, GRIN2C, MAVS,
TRIM3, SACK1H, MMP24, HPSE, GID8, FHDC1, UACA, RPS13, VAMP1, ECM2, CCDC33, INCA1, NTNG2, PDHB, OR8D4, FAM117A, MLPH, CFAP263, LRRC14, CCDC14, PGLS, SFXN5, CHCHD10, HOXD8, ASTN2,
PDZRN4, HADHB, MYOF, MUC20, CDHR1, TRIR, BMPR1B, CDH1, ARHGAP10, S1PR2, SREBF1, GPS2, FES, TNFAIP8, ERCC6L, RAD51D, SPTLC1, CARD9, F5, ALX1, FOXJ1, FGD4, CFAP206, YIF1A, MCCC2,
LAT2, IMPA2, MTARC1, COX6B2, RNF43, CCDC60, RADIL, LEP, CNTFR, TAS2R39, PPARGC1A, DENND5A, PSD2, NACC2, RPL37, TULP1, GALK1, FABP2, DPEP2, SLC16A3, OR51T1, TPK1, NAGPA, PDLIM4, RAI2,
PLEKHM2, KCNJ13, NANOS2, BCCIP, DGKK, IQSEC3, COL11A1, POLE2, CBY1, CCR1, CREB5, ZFAND4, PRPH2, CASZ1, ZNF521, TIMM44, PRELP, SPAG6, PLEKHG6, BDKRB1, TBC1D10A, PPIF, TNS4, KCNE4, SLC39A12,
FOXR2, RFX2, GGACT, IVD, FUNDC2, STEAP4, MALT1, LSM11, TSPAN4, GNG13, LMX1B, PAGR1, CFB, CHGB, SCAMP4, ABTB1, ELAVL3, TAS2R14, CYTH1, MICAL3, SRGAP2, BSPRY, GJD2, OR52H1, HSPD1,
NAAA, SLC6A18, LOC100507656, SYNDIG1L, NXPH4, APBB3, EXOC3L2, CCNI, CPAP, GUCA2A, C15orf61, CCBE1, PARD3, CLEC16A, GLTPD2, PCIF1, OTOP2, ABCA8, CDK6, ABHD16B, PDLIM2, TTLL4, NOL12, POPDC1, OXTR,
TTLL5, IL2RB, MEI1, PGBDF, LIPK, TKFC, LDLRAD3, STK32B, ITPRIPL1, MYO7A, LIF, HGSNAT, SFTPA1, PLSCR3, GPT2, RSBN1, VTN

Low expression (344):
RDH16 ADGB AGO2 KNTC1 DLX4 IFT54 AKT1S1 CEMIP2 CREG2 PTOV1 DNAJC25 SPINT4 ACAP2 CRELD2 ZFP1 GDF15 MYH13 TAFA5 LRRC72 PRKG2 HJV SLC27A3 ADH4 ZNF558 MRPS6
POM121L2 NTN3 CD80 BPIFA3 B4GALNT2 TIMCC SPRED3 TMEM87B CIDEA WRNIP1 CRPPA ARNT2 AFF4 LRR1 YTHDC2 FUBP3 RPL21 GOLGA5 UBALD1 TFE3 TXNDC17 PKD1L1 FAM76A DCUN1D4 CLCN1
FBXO10 RAD1 INTU STRN RTL1 GPC2 SELP PNCK NSF HGF WDR72 AIPL1 HDGFL3 COG3 RHBDL2 HELT TMEM238 TNFRSF13C SH3GLB2 PTPRG ZNF513 ARL16 SACK1F GNGT1 SEZ6L
ODF1 ZFP57 USP27X TPGS1 ZNF569 TENT5A MAPKBP1 TMEM50A RNASEL DUT SF3B1 LOC100505767 UBE2R2 IL17D FAM228A AGBL2 VCPKMT MRPS5 PIAS2 PROKR2 CENPK L3MBTL1 CFAP36 TMEM131L TCERG1L
ATP8A1 DCX GALNT5 GPR146 C1QB ASB4 PPP2R1A SLC1A4 REG3G RAD52 TMEM82 LPCAT1 PPP1CB USP6NL B3GNT1 FBXW11 BRD3 CFP JPT1 PCNP ELF3 PILRA DDOST ESD FARSA
WIPI2 KCNN3 WDR25 PTBP2 PGAM5 CLCN2 FSCN1 SGSM2 HERC4 UBE2Q2 DGUOK BLOC1S6 GNL2 TTC7A SPIDR RPRD1B UVSSA ZNF688 MBOAT7 NR3C2 AGTRAP ROCK1 GPSM3 PSME1 ADGRA1
TMEM86B CIB2 RAB26 TOP3A SPRTN QRICH2 PAK6 TRPV1 PTPN14 MAGOHB LZTS3 ARMCX3 SACK1B TNFRSF11A UCN3 SPRYD7 THSD7B FLT3LG TLL2 CRYBB3 DCP1B AGL WIPF2 COMMD1 FBXW2
DERA CDCA4 GINS1 TNFRSF19 BSDC1 EPHA3 OMP STARD4 TFAP2C GET1 LASP1 ASF1A FCN1 NLGN1 WAC RHOV CCDC34 TMEM81 VIP GPM6A SLITRK4 UNC13A AGBL1 CSMD1 CST6
CACNG4 MEOX2 HNRNPAB RBM27 RAD17 GARNL3 HPF1 ZNF579 OSCP1 CTDP1 NRL GPRASP3 PTK6 TRMT10B IL33R FBXL2 SPDYA CMTM2 HTR4 FGF23 CYP1A1 SPESP1 SUSD3 JAG2 CAMKK1
NT5C1B MED11 DBNDD2 MAP4K5 CAMSAP3 SIMC1 PLEKHS1 SPDEF VSTM2B CNPY3 CELSR1 NOPCHAP1 SPRN L1CAM GPER1 C19orf53 ALX3 KCTD4 ASTN1 IFT172 VEZF1 ZMYM2 FTMT NPTX2 RAB40B
KHSRP LRFN3 ZFR CCNA1 RBPMS ABI1 TYW3 PPP1R21 TMEM33 GIMAP1-GIMAP5 COA8 DNAAF5 ATP2B4 MRM2 CCER1 FXYD6 ZMYM6 FARSB BOK ARID3B ORMDL1 SPATA32 CYB5A SET LIMCH1
PIGN SNRPA1 ZFR2 CLCN7 PANX1 TLE2 SPOCK3 ZNF407 SPPL3 RTKN2 BOLL SLC25A29 SIGIRR CYLD GRB2 FAM151B SEC61B MORN4 PAMR1 SLC8A1 FNDC9 SIRPA FBXO25 PKMYT1 TPST1
RNF166 NOD1 LPAR6 SLC22A1 RASGEF1A GLB1L XPNPEP1 RPS6KA4 PNRC1 DDC HACL1 AGPAT1 VAPA NR0B1 TSC1 KLHL7 ARHGAP23 PTP4A1 LNPK GAPT HIKESHI SIM2 ATR KIF24 ZC3H11D
FAM167B GK2 RERG CSPG5 SLC24A3 SCN4A SGCB PTPRO CPXM1 ZNF583 LHFPL4 MYEF2 KAT5 HAP1 NPY2R MMD2 HTT SCN2A MMP17
